Transcription factor: DRGX (dorsal root ganglia homeobox)
Species: Homo sapiens
Database: ChEA3 tissue library, breast
Content: genes co-expressed with the factor in samples of this tissue

Co-expressed genes (300):
AC114812.9, RP5-961K14.2, GAB4, TBPL2, AL137860.1, PTP4A1P7, ZNF725P, RP11-193H5.9, AE000659.41, MAS1LP1, NDUFA5P9, OR56A4, MRPL50P1, RIPK3, XXBAC-BPG13B8.11, RP5-935K16.2, TRAV15, CSNK1A1P3, RP11-688D15.2, ZNF847P, RP11-79P5.10, AC004854.5, OR9I3P, RP11-641C17.2, DHRS4,
UPRT, CT476828.11, CT476828.22, RP11-673D15.8, SPIN2A, ATP6V1G1P7, AIMP1P1, AC073135.3, AP000641.1, AKR1B1P8, FRG2EP, IL4, AC026248.1, BOLA2P2, RRAS, RPS7P9, AC079448.1, BBS5, RP3-509I19.1, C1QA, SUGT1P3, KRT18P33, SEC11A, RP11-193H5.7, AP000936.5,
ENPP6, DNAJA1P6, CLUHP10, KRT18P6, POLR2D, RTN3P1, SLC22A20P, TAS2R43, RP11-616M22.10, ARMS2, RP11-170L3.7, SYF2P2, NCR2, CTA-242H14.1, OR10D4P, FBLN7, RARRES2P11, DDC, ZNF726, AC136352.3, FRG2B, SPIN2B, RNGTTP1, HMGN2P11, SLC25A15P4,
HNRNPA3P12, OR5AP2, RP11-301G23.1, PNLIP, ESRRAP2, RP11-270F18.2, MAGEB6, GAPDHP50, FRG2C, KRT18P51, ST13P15, AC007395.4, RP11-429P3.2, RP11-359H18.2, MTCYBP14, RP3-380C13.2, RNF11P2, WFDC1, RP11-57B24.1, AMDHD1, AC078899.3, RNASE10, KRT18P7, RP3-378P9.1, CTC-457E21.7,
RP11-63E5.1, RP11-413E6.2, JKAMPP1, RP11-572H4.1, RPL29P11, OR52B3P, RP11-48B3.2, ZNF123P, MTCO1P49, AC073143.1, TTC16, ASS1P11, MTND2P7, RP11-14C10.2, CTD-2057J6.1, RP11-678D18.1, COPS5P1, CLDND2, TEX38, NENFP1, OR2F2, AF241726.2, GAL3ST3, AC139712.2, RP11-434J24.2,
PLCE1P1, RP11-80I15.1, RP11-577N1.2, AC006133.7, CICP8, RP11-12D5.2, HNRNPABP1, OR4K1, PHB1P17, RP11-655M14.14, RPS6P12, OR4A11P, IGHVII-65-1, FAM90A8, POU3F4, ARL13A, RP11-79L9.2, CTD-2355J17.2, ZNF80, SIGLECL1, RP11-83M16.1, FAM90A25P, RP11-622C24.1, ITK, TRPC5,
FUT1, RP11-170N16.1, PABIR3, RARRES2P10, RP11-123C5.5, RP11-540B6.2, SOD1P2, RPL35AP, CD160, RP11-114M5.3, RP11-366M4.17, RP11-748L13.2, ACTRT2, RP11-598O8.1, MCM10, RP11-19P22.7, CTC-539A10.7, ALPG, VSIG8, RHOXF2B, IGKV2D-19, NOA1, RP11-757O6.6, TCP10L2, RP11-763B22.11,
LLNLR-271C9.1, DEPDC4, AVPR1B, NKAPP1, RP3-378P9.2, SLC39A2, GIMAP1, DNAJB5, ORC2, EIF4A2P5, RP11-107P7.1, FRG2FP, RP11-114G11.3, LMNTD1, GAS2L1P2, PRSS54, KCNJ13, RSL24D1P5, RP4-663N10.2, VN1R68P, NPHS2, RP11-629O4.1, LDLRAD1, OR55B1P, RP11-435I3.1,
MORN4, SETP6, NPRL2, HNMT, AC005229.7, TIMM23B, ST13P12, FAM47DP, SETP20, KRT18P37, RPL23AP34, RP11-79E3.1, TAF8, LHFPL7, RP11-823P9.3, DYTN, HNRNPA3P5, CEACAMP9, RP11-486A14.1, PYHIN5P, CTC-360J11.4, TCP10L, ARIH2, AC127383.1, PRDX3P1,
CINP, CLUHP5, FAM178B, OR5W2, FNBP4, HAMP, AZGP1P2, EPO, RP11-302B13.5, CDC42P4, U82671.8, KRTAP5-6, OR2L8, NAP1L6P, ST13P10, RP11-435F13.2, SLC22A24, RPL7P46, HSCB, EFL1P1, TSSC2, RP11-11M20.2, TATDN2, RP11-308D16.1, RP11-456J20.2,
TRAV17, LCA5L, RP11-66C24.1, CH25H, AC096579.13, CPSF4, RPL35AP3, C16orf46, TEX13C, RNF144A, CH507-236L23.4, RP4-701O16.5, ASB11, SMTNL2, RP11-180P8.5, ZNF575, RP11-1O7.1, RP11-476I15.6, RP11-640I15.2, IGHVII-49-1, TCEA1P1, ECD, GVINP2, RPS8P3, MS4A4E,
SLC5A9, OPN1MW, HUNK, RPL12P8, NPIPA5, KRT82, FOXD4L3, STX8, CTC-303L1.1, SNX29P1, MRPS36P5, DHRS4L2, OLIG2, PSMA2P1, OR56A5, PADI6, CCDC186, ZNF965P, UBE2L5, RP11-404K5.2, OR1D2, CFAP73, RP11-218D6.3, RP6-22P16.1, CTD-2568A17.1
